Organism: Caenorhabditis elegans
Source: Alliance of Genome Resources curated wild-type expression

Genes expressed here (1):
- mab-5 (Homeobox protein mab-5): (Nematoda Life Stage, immunohistochemistry) PMID:8103754

Structure: P10.paa
post-embryonic cell of pedigree P10.paa
Identifier: WBbt:0007216
Parent terms: is a post-embryonic cell
